Organism: Homo sapiens
Source: ChEA3 tissue library, heart
Content: genes co-expressed with the factor in samples of this tissue

Co-expressed genes (300):
ZNF550 SDHAP1 CASP8AP2 ZFAT ZNF337 ZNF518A STRIP1 ZNF718 PDPK2P BRI3BP AF011889.5 BMS1P4 ZC3H10 CCDC200 POLR1HASP BMS1P2 TIRAP ZNF512 VPS11 RP11-345P4.6 YTHDF3 RPL23AP53 GFOD3P AC092835.2 NFATC3
RP11-295P9.13 NKAPP1 PDXDC2P RP1-283E3.4 RIOX1 DGCR5 CTD-2666L21.1 VDAC1P8 IQCH GHRL OR2C3 ALG1L2 FXYD2 CC2D2B AC002429.5 SUGT1P3 SLC30A5 PARGP1 RP11-848P1.9 KLRA1P AC006116.20 SLC24A4 RP11-507M3.1 PDXDC1 TPTE2P2
UBXN8 HAPSTR1 MRPS31P4 RP11-795F19.5 ANOS2P ZFP41 AC025335.1 PARG HSD3BP5 RP11-27I1.4 KRT18P60 RRN3P2 GUCY2C NEURL4 NUDT3 RP13-33H18.1 INSL6 MBL1P SCN1A LINC00674 SLC71A3P SCAMP1 SUGT1 FAM182B RP11-141C7.2
EIF4ENIF1 BEND3P3 AC009120.3 C20orf204 ADAM20P1 ACKR5 KCNJ13 SEPTIN14P19 KIZ TAS2R12P SMURF2P1 PDPK1 LASP1NB CTD-3088G3.8 RP1-274L7.4 ZBTB32 RSU1P3 HCG27 PGA4 RP11-497H16.7 MKRN3 SYNJ2BP-COX16 CLUHP3 POLDIP2 GLUD1P3
ENPP7P4 PRSS51 BMS1P7 IQANK1 RP11-177B4.1 BPHL PRIM2 RP11-815J4.6 NOL12 RP11-495P10.10 ACMSD SIGLEC11 ZBTB45P1 GPR79P AC004381.8 BAGE2 RPSAP41 FUT4 NT5C1B PTCHD3P1 RP11-353N4.5 ZCCHC18 PGBD4P3 ALX3 RCL1
RP11-50E11.2 TEX21P ABHD16A NR2E3 PTPRVP ZNF883 RP11-834C11.7 OR2A1 RBBP4P2 SPINK13 HLA-L RP11-206L10.8 LAP3 GOLGA8M CDR1 ANKRD20A5P ST7 ANKRD18DP ENO4 AC007283.4 RP11-403I13.4 AC016582.2 DNAAF19 RPL23AP87 INHCAP
ULK4P3 AC093642.5 AC130709.1 AC213203.1 RP11-885B4.2 MGAM2 CERS6 RP11-250H24.2 MRPL35P3 C4BPA HSD17B13 BMS1P3 SPINK7 RPL23AP64 RPL23AP34 MUC5B RP11-106M3.2 PKD1L3 MISFA RP3-465N24.5 KRT5 RP11-104G3.2 ZNF839P1 PPIEL SEC16B
NINJ2 BCORP1 AGAP13P RP11-382B18.5 MIPEPP3 GLUD1P2 ULK4P2 PLGLB2 RP4-614O4.11 RP11-697N18.3 RP11-248C1.3 CEP164P1 KDM8 UGT2B7 PIK3R6 FLRT1 AP002884.2 PPP1R42 SRP54-AS1 XXBAC-BPG181B23.6 BP-2171C21.2 AC090958.5 RP11-113D6.10 AGAP10P ULK4P1
PPP1R2 BMS1P22 FAM91A3P PA2G4P4 FAM231D ZNF137P OR7E126P RP11-506K19.1 OR5BK1P WEE2 PFN1P6 SPDYE18 RP11-84A14.6 GNRHR ACOT6 CD27 RP11-551L14.8 CTD-2547E10.6 RP11-478C6.2 RPS21P4 AKR1C8 RP11-553K23.2 PFN1P3 RP11-69H7.2 TAT
CICP16 CCDC192 RP11-848G14.2 DFFBP1 SHISAL2A HLA-J RP11-343C2.9 PFN1P4 HCG22 MUC22 ERLEC1P1 RP11-100G15.12 FAM91A1 CYP4F2 ZNF705A HMGN2P46 RP11-1223D19.2 PZP2P CCDC196 GCSHP3 RP11-17M15.2 MS4A15 RP5-1173I20.1 KRT13 RP11-111F5.5
ST3GAL1P1 TTC36 ATP6V0D2 RP11-346J10.2 GJA9 UGT1A6 CTC-295J13.3 RP11-574E24.3 GS1-114I9.3 MEI4 HNRNPA1P7 AC000095.12 DEFB109D DEFB109B RP11-403P17.5 RP4-803A2.2 RPS4XP16 BMS1P21 RP11-73B2.6 AC027682.1 FLVCR2 SCGB1A1 KRT4 SAA4 PDZK1P1
BMS1P17 RPL23AP18 KRTAP5-11 DMBT1 RBFA RP11-204M4.2 TPTE2P6 FTCDNL1 RP3-511B24.5 TRAF3IP3 FAM3D HSFY2 XX-FW81066F1.2 FAM25A H2BP1 SPTLC1P1 ESRRAP2 RNASE7 ARMH1 RP11-1221G12.2 FAM187A ZFP92 TMED6 C3orf86P SAA2-SAA4

Transcription factor: JRK (Jrk helix-turn-helix protein)
